Phenotype: bacterial load in gut variant
Species: Caenorhabditis elegans
Database: WormBase phenotype annotations
Description: Animals exhibit variations in the load of bacteria, of a particular clade or in general, in the gut, compared to controls.
Identifier: WBPhenotype:0002546
Parent terms: is a response to bacteria variant
Child terms with annotated genes: gut Enterobacteriaceae bloom (3)

Genes whose perturbation gives this phenotype (3):
- bcf-1 (bacterial colonization factor): (RNAi) WBPaper00064933
- clec-4 (C-type LECtin): (allele) WBPaper00061236
- gcy-8 (Receptor-type guanylate cyclase gcy-8): (allele) WBPaper00065541

Further genes annotated to more specific terms (3):
- dbl-1 (Protein dbl-1)
- T25F10.7 (ncRNA)
- T25F10.9 (ncRNA)
